# miRNA binding (GO:0035198)

Organism: Mus musculus
Source: miEAA, GO Annotations indirect mature

microRNAs (101):
mmu-let-7a-5p, mmu-let-7b-5p, mmu-let-7c-5p, mmu-let-7e-5p, mmu-miR-106a-5p, mmu-miR-106b-5p, mmu-miR-1192, mmu-miR-1197-3p, mmu-miR-1198-5p, mmu-miR-122-5p, mmu-miR-124-5p, mmu-miR-125a-5p, mmu-miR-125b-5p, mmu-miR-1264-3p, mmu-miR-126a-5p, mmu-miR-128-3p, mmu-miR-129-5p, mmu-miR-132-3p, mmu-miR-134-5p, mmu-miR-136-5p, mmu-miR-138-5p, mmu-miR-146a-5p, mmu-miR-149-5p, mmu-miR-15a-5p, mmu-miR-17-5p,
mmu-miR-181a-5p, mmu-miR-188-3p, mmu-miR-1896, mmu-miR-190a-5p, mmu-miR-1933-3p, mmu-miR-1938, mmu-miR-1955-3p, mmu-miR-200c-3p, mmu-miR-20a-5p, mmu-miR-20b-5p, mmu-miR-21a-5p, mmu-miR-223-3p, mmu-miR-24-3p, mmu-miR-27a-5p, mmu-miR-297a-5p, mmu-miR-297b-5p, mmu-miR-297c-5p, mmu-miR-29b-1-5p, mmu-miR-29b-3p, mmu-miR-3057-3p, mmu-miR-3064-5p, mmu-miR-3074-5p, mmu-miR-3083-5p, mmu-miR-3085-3p, mmu-miR-3087-3p,
mmu-miR-3095-3p, mmu-miR-3097-3p, mmu-miR-30e-5p, mmu-miR-3108-5p, mmu-miR-329-3p, mmu-miR-340-5p, mmu-miR-3470b, mmu-miR-3473b, mmu-miR-34b-5p, mmu-miR-351-5p, mmu-miR-362-3p, mmu-miR-362-5p, mmu-miR-370-3p, mmu-miR-383-5p, mmu-miR-434-3p, mmu-miR-465a-5p, mmu-miR-465b-5p, mmu-miR-465c-5p, mmu-miR-466h-5p, mmu-miR-466j, mmu-miR-466l-3p, mmu-miR-466m-5p, mmu-miR-466q, mmu-miR-470-5p, mmu-miR-471-3p,
mmu-miR-483-5p, mmu-miR-488-3p, mmu-miR-495-3p, mmu-miR-5101, mmu-miR-5119, mmu-miR-5126, mmu-miR-541-5p, mmu-miR-542-3p, mmu-miR-544-5p, mmu-miR-546, mmu-miR-615-5p, mmu-miR-669b-5p, mmu-miR-669m-5p, mmu-miR-670-5p, mmu-miR-672-5p, mmu-miR-675-3p, mmu-miR-677-5p, mmu-miR-696, mmu-miR-709, mmu-miR-717, mmu-miR-743a-3p, mmu-miR-743b-3p, mmu-miR-758-3p, mmu-miR-802-5p, mmu-miR-876-5p,
mmu-miR-93-5p
